TTYH2
Homo sapiens, miEAA, miRTarBase mature

microRNAs (8):
hsa-miR-192-5p, hsa-miR-215-5p, hsa-miR-335-5p, hsa-miR-548n, hsa-miR-555, hsa-miR-6073, hsa-miR-651-3p, hsa-miR-6753-5p
